hsa-miR-99a
Homo sapiens, Harmonizome dataset TargetScan Predicted Conserved microRNA Targets

Link: http://www.targetscan.org/cgi-bin/targetscan/vert_70/targetscan.cgi?mirg=hsa-miR-99a
Set type: microRNA
Association: target gene-microRNA associations predicted using conserved miRNA seed sequences
Measurement: association by computational motif search

Genes (56):
THAP2, ZNF197, HS3ST3B1, HS3ST2, KBTBD8, ST6GALNAC4, TTC39A, AP1AR, NOX4, HES7, FGFR3, RAVER2, CTDSPL, EPDR1, SMARCA5, ADCY1, ZZEF1, MTOR, AGO2, RRAGD, FZD8, HOXA1, SLC44A1, PPP1CB, DENND2B,
NIPBL, GRHL1, PPFIA3, FZD5, CEP85, TRIB2, CLDN11, LRRC8B, TMEM135, BMPR2, TRIB1, DESI2, PPP3CA, BAZ2A, SMARCA4, INSM1, ZNRF2, IGF1R, CAMTA1, KDM6B, MBNL1, TAOK1, NXF1, SMARCD1, PI15,
MTMR3, SETD1B, ZBTB7A, ICMT, RMND5A, CYP26B1
